protein tyrosine kinase binding (GO:1990782)
Caenorhabditis elegans, WormEnrichr library GO Molecular Function AutoRIF Predicted zscore

Set type: genes predicted for the term from their co-expression with genes already linked to it

Genes (200):
acy-3, adm-2, aex-3, afd-1, ajm-1, alg-1, apb-1, apl-1, ark-1, asd-2, atgp-1, B0198.3, bam-2, bug-1, C02B10.3, C06B8.7, C11E4.6, C14A4.12, C34F6.10, C35E7.4, camt-1, cbp-1, cdh-1, cdh-9, ced-1,
chd-7, chts-1, csnk-1, daf-1, daf-16, daf-19, ddr-1, ddr-2, dep-1, dgn-1, din-1, dip-2, dlg-1, dlk-1, dnbp-1, dsh-1, dyn-1, dys-1, egl-19, egl-27, egl-30, egl-44, egl-8, ephx-1, etr-1,
exc-5, exc-7, F07C6.4, F10G8.8, F25F8.1, F26F12.3, F28C1.3, F33G12.6, F40B5.2, F42C5.9, F43B10.1, F54E4.3, F57A8.1, fln-2, fmil-1, frl-1, frm-3, frm-7, gck-4, gid-2, gogo-1, gpb-1, grk-1, hda-4, hif-1,
hlb-1, hlh-30, hmr-1, ikb-1, inx-1, inx-10, jac-1, jmjd-3.1, jph-1, K02A6.3, K05F1.6, K09F5.6, K10C3.4, kin-29, klc-2, kpc-1, ldb-1, let-526, lgl-1, lin-14, lin-17, lin-59, lron-11, lrp-2, M02E1.1,
mab-31, madd-2, magi-1, magu-2, mig-10, mig-38, miz-1, mlk-1, mnk-1, myrf-2, ncam-1, ncl-1, nhr-1, nhr-14, nhr-3, nhr-4, nhx-4, nlr-1, pac-1, par-1, pes-4, pitp-1, pkc-1, plc-1, plx-1,
plx-2, pmk-3, pqn-41, pry-1, ptp-1, ptp-3, R03H10.2, R04E5.8, R05G6.10, rbc-1, rgl-1, rig-1, rig-3, rpm-1, rsf-1, scd-1, sdpn-1, sem-4, set-16, set-19, shn-1, slo-1, sma-9, smp-1, soc-2,
spc-1, spv-1, sup-12, sup-37, syd-2, syg-1, syg-2, syx-2, T13H5.1, T14B1.1, T28D6.4, tag-278, ten-1, toca-1, toe-4, tol-1, tpa-1, tps-1, ttx-1, ttyh-1, tub-2, uig-1, unc-14, unc-16, unc-33,
unc-34, unc-43, unc-44, unc-51, unc-53, unc-70, unc-73, unc-83, vab-1, vab-3, vhp-1, W03G11.4, W06H8.6, wdfy-3, Y39G10AR.11, Y43F8C.3, Y64G10A.7, Y67D8C.9, Y97E10AR.1, zag-1, ZC443.3, zfh-2, zfp-1, ZK287.1, zoo-1
